Organism: Canis lupus familiaris
Source: Gene Ontology annotations
Aspect: biological process
Evidence codes: IBA biological aspect of ancestor; IEA electronic annotation

Genes annotated directly (6):
- A0A8I3PG32: involved in, IEA
- A0A8I3RXP1: involved in, IBA; IEA
- CBS (cystathionine beta-synthase): involved in, IEA
- DCTPP1 (dCTP pyrophosphatase 1): involved in, IBA; IEA
- NUDT1 (nudix hydrolase 1): involved in, IEA; IBA
- NUDT15 (nudix hydrolase 15): involved in, IEA

GO term: DNA protection
Any process in which DNA is protected from damage by, for example, oxidative stress.
Identifier: GO:0042262
Parent terms: is a DNA metabolic process; is a cellular response to stress
